GO term: thiocyanate peroxidase activity
Species: Sus scrofa
Database: Gene Ontology annotations
Description: Catalysis of the reaction: thiocyanate + H2O2 + H+ = hypothiocyanous acid + H2O.
Identifier: GO:0036393
Parent terms: is a peroxidase activity
Aspect: molecular function
Evidence codes: IBA biological aspect of ancestor; IEA electronic annotation

Genes annotated directly (3):
- LPO (lactoperoxidase): enables, IBA; IEA
- EPX (eosinophil peroxidase): enables, IEA
- PXDN (peroxidasin): enables, IEA
